# regulation of cardiac muscle cell apoptotic process

Organism: Mus musculus
Source: Gene Ontology annotations
Aspect: biological process
Evidence codes: IMP mutant phenotype

Any process that modulates the rate or extent of cardiac cell apoptotic process, a form of programmed cell death induced by external or internal signals that trigger the activity of proteolytic caspases whose actions dismantle a cardiac muscle cell and result in its death.

Shown not to apply (2):
- Bmpr1a (bone morphogenetic protein receptor, type 1A): involved in, IMP PMID:15073157; IMP PMID:18667463
- Eng (endoglin): involved in, IMP PMID:17628518

Further genes annotated to more specific terms (70):
Acot1, Adcy10, Adrb1, Adrb2, Agt, Ambra1, Atg7, Atp2a2, Atp5if1, Bcl2, Bnip3, Camk2a, Camk2d, Capn1, Capn2, Cflar, Cxcr2, Eif5a, Fbxo32, Fndc1, Gata4, Gata6, Gch1, Ghrh, Gpr35,
Hand2, Hey2, Hmgcr, Hsf1, Hspa8, Hspb6, Igfbp3, Ilk, Jak2, Ltk, Map3k5, Mapk8, Mdk, Mff, Mfn2, Mrtfa, Myocd, Nfe2l2, Nkx2-5, Nol3, Notch1, Npm1, Nrg1, Nupr1, Pax8,
Pcmt1, Pdpk1, Pou4f2, Ppp1r10, Pten, Ptpn1, Qki, Rapgef3, Rgl2, Sfrp2, Sirt1, Sirt4, Sirt5, Slc25a4, Smad4, Tigar, Trem1, Trip10, Trp53, Zfas1

Identifier: GO:0010665
Parent terms: is a regulation of striated muscle cell apoptotic process
Regulates: regulates cardiac muscle cell apoptotic process
Child terms with annotated genes: positive regulation of cardiac muscle cell apoptotic process (29); negative regulation of cardiac muscle cell apoptotic process (42)
